myosin light chain kinase activity
Rattus norvegicus, Gene Ontology annotations

Catalysis of the reaction: ATP + myosin-light-chain = ADP + myosin-light-chain phosphate.

Identifier: GO:0004687
Synonyms: myosin-light-chain kinase activity
Parent terms: is a protein serine/threonine kinase activity
Aspect: molecular function
Evidence codes: IBA biological aspect of ancestor; IDA direct assay; IEA electronic annotation; IMP mutant phenotype; ISO sequence orthology

Genes annotated directly (5):
- Mylk (myosin light chain kinase): enables, IEA; IBA; ISO
- Mylk2 (myosin light chain kinase 2): enables, IMP PMID:16002744; IDA PMID:2839493; IEA; IBA; 1 more
- Mylk3 (myosin light chain kinase 3): enables, IMP PMID:18202317; IEA; IBA; ISO
- Mylk4 (myosin light chain kinase family, member 4): enables, IEA
- RGD1565323 (similar to OTTMUSP00000000621): enables, IEA
